Organism: Homo sapiens
Source: miEAA, miRTarBase mature

microRNAs (27):
hsa-miR-3124-3p, hsa-miR-4778-3p, hsa-miR-6769b-3p, hsa-miR-6515-3p, hsa-miR-670-3p, hsa-miR-4469, hsa-miR-6741-3p, hsa-miR-3183, hsa-miR-7110-3p, hsa-miR-7152-5p, hsa-miR-6881-3p, hsa-miR-4723-3p, hsa-miR-642a-5p, hsa-miR-3074-5p, hsa-miR-1266-3p, hsa-miR-7111-3p, hsa-miR-6780a-3p, hsa-miR-6845-3p, hsa-miR-4685-3p, hsa-miR-2276-5p, hsa-miR-1236-3p, hsa-miR-4287, hsa-miR-1238-3p, hsa-miR-6867-3p, hsa-miR-6892-3p,
hsa-miR-6817-3p, hsa-miR-6873-3p

microRNA set: TXLNB
